# response to mitotic cell cycle spindle assembly checkpoint signaling

Organism: Candidozyma auris
Source: Gene Ontology annotations
Aspect: biological process
Evidence codes: IEA electronic annotation

A process that occurs in response to signals generated as a result of mitotic cell cycle spindle assembly checkpoint signaling.

Genes annotated directly (1):
- B9J08_001868: acts upstream of or within, IEA

Further genes annotated to more specific terms (4):
B9J08_003856, B9J08_001348, B9J08_003424, B9J08_002497

Identifier: GO:0072479
Synonyms: mitotic cell cycle spindle assembly checkpoint effector process; response to signal involved in mitotic cell cycle spindle assembly checkpoint
Parent terms: is a response to mitotic spindle checkpoint signaling; is a response to spindle assembly checkpoint signaling
Child terms with annotated genes: positive regulation of mitotic sister chromatid biorientation (5)
